# lens placode formation involved in camera-type eye formation

Organism: Sus scrofa
Source: Gene Ontology annotations
Aspect: biological process
Evidence codes: IEA electronic annotation

Establishment and formation of the optic placode, paired ectodermal placodes that become invaginated to form the embryonic lens vesicles.

Genes annotated directly (1):
- PROX1 (prospero homeobox 1): involved in, IEA

Identifier: GO:0046619
Synonyms: optic placode formation in camera-type eye; optic placode formation involved in camera-style eye
Parent terms: is a lens placode formation; part of embryonic camera-type eye formation
